INTERSTITIAL LUNG AND LIVER DISEASE
Homo sapiens, Rat Genome Database disease ontology annotations

An autosomal recessive disorder characterized by onset of respiratory insufficiency and progressive liver disease in infancy or early childhood.

Identifier: DOID:9002394
Synonyms: ILLD; PULMONARY ALVEOLAR PROTEINOSIS, REUNION ISLAND; SEVERE EARLY-ONSET PULMONARY ALVEOLAR PROTEINOSIS DUE TO MARS DEFICIENCY
Parent terms: is a interstitial lung disease; is a liver disease
Evidence codes: IAGP association of genotype and phenotype

Genes annotated directly (1):
- MARS1 (methionyl-tRNA synthetase 1): IAGP from OMIM; IAGP from ClinVar PMID:24103465; IAGP from ClinVar PMID:25741868; 2 more
